ZNF425 human tf ARCHS4 coexpression
Homo sapiens, Enrichr library ARCHS4 TFs Coexp

Set type: genes whose expression correlates most with the named gene across public RNA-seq samples
Resource: http://amp.pharm.mssm.edu/archs4

Genes (299):
POU5F2, HSP90AB7P, CFAP20, CHST12, ZNF716, CATIP, HERC2P5, RP11-483G21.3, NKAP, ZNF557, CFL1P1, IZUMO2, ZNF226, PHAX, POMT2, RP1-76C18.1, KIF6, STMN1, ZNF793, ZBTB25, MITD1, RILPL1, AC009948.7, KIR3DX1, ZNF660,
ORC4, CHRNB4, GUSBP2, MPLKIP, AMD1P4, SOX6, SMIM8, ZBTB8B, CTC-281F24.3, BEX3, GUSBP5, TRIM73, HMGB1P39, RBSN, FBXL7, ZDHHC15, KCNN3, ZNF766, NUAK1, ATP1A4, LRRC36, CABP4, OR7D2, CSTPP1, GPLD1,
AP003068.18, SH2D6, SLC35E3, SLC9A4, RP11-484L7.2, SANBR, MAS1, ZNF774, LASP1NB, METTL2A, PGBD4, RP11-805L22.2, RP1-206D15.5, RP11-270M14.1, ZNF785, ZNF154, SRGAP2B, DPYSL2, TMEM60, EP400P1, OR13I1P, METTL2B, RP5-1000K24.2, ZNF713, CFAP92,
B3GALT2, ZNF292, NDUFA5P3, SHISA9, FAM228B, MORN3, SPIRE2, OR1AB1P, GNRHR2, ZNF662, RP11-597G23.1, PSMD10P2, KARS1, CTD-2542C24.2, TMPRSS11BNL, CCDC184, SERF1A, AP1S3, RP11-455G16.1, IPO5P1, RP1-217P22.2, ZNF738, RP11-551L14.4, ATAT1, ZNF714,
MDS2, C2orf92, ZNF844, PCDHB9, TIMM21, TSLIG3C, KCNB1, FAAP24, ASPA, LRRC37A7P, RP11-307A17.2, RP11-111M22.2, FAM221A, HDIP1, HERC2P8, ZNF101, PLEKHD1, CCDC27, CNR2, SSTR2, HCAR1, MOGAT3, SRMP2, SYNJ2BP, ZNF253,
RP11-169L17.3, GPR137C, CTD-2521M24.4, CYP20A1, HAP1, POLN, EFCAB12, TMEM266, C1orf167, SCN3B, PCDHB13, AL354828.2, CHRNA7, SLC25A53, MAGIX, MRLN, ZNF286B, YWHAQP5, CLNK, PDE4C, COX18, CA5A, ZKSCAN3, AC073065.3, FRG1HP,
ZNF527, USHBP1, SUZ12P1, PMPCB, MED7, RP11-402K9.1, ZNF320, RP11-386I23.1, KCNG4, ATP6V1G1P7, PCDHB1, ZNF814, MYCBPAP, GLB1L3, GALR1, PRDM5, SPDYE9, DOCK8-AS1, HYKK, MTND4P30, GTF2IRD2, RP11-290L7.3, GTF2IP7, ZNF665, SCRG1,
LINC02210, PCDHA10, COX16, LGSN, ZNF969P, CCDC38, CFAP221, CNEP1R1, SRP14, RP11-586D19.1, NPFFR1, ZNF570, SPIN3, CEP15, RP11-153M7.3, NPAP1P2, NUGGC, NOS2P3, CTD-3105H18.14, LRRC74B, ZNF829, ZNF99, ZNF283, ABCB9, ZNF658,
AP005901.1, WDR97, ZNF169, C2orf81, HOMER1, ZNF345, F2RL3, TMEM116, KLF7, ZNF791, NIM1K, RP11-848P1.9, C4orf36, TCEANC2, LRRC49, CCDC122, UQCRHL, SLIRP-OT1, PLA2G4C, NMUR2, TCTN2, SPECC1L, ZNF114, ADAM5, AP006285.1,
UBXN2A, PCDHA9, TLCD2, CTD-2206N4.4, FOXL2NB, FBXW10, TPTE2P2, ZNHIT3, AC156455.2, SRARP, PDCD6IPP2, GRM7, SERF1B, CTD-3105H18.18, TMEM105, KB-1980E6.2, TVP23C, MRPS7, HINFP, RAB2B, OPRM1, RIPPLY3, RSPRY1, STOML1, SNTG1,
RP11-315D13.1, AP006285.2, DLEU1, KCTD19, RP11-428G5.7, AL365202.1, XKR9, DISP2, FAM106A, XRCC6P4, PAAF1, ZNF20, NXNL2, RP11-507M3.1, TMEM213, RP11-646I6.3, RP11-617J18.1, SBDSP1, PAK3, ABC7-42404400C24.1, ZNF620, ZNF383, AC073551.1, PCDH17, SPDYE11,
TMEM78, KBTBD6, RP11-345J4.5, CYP2R1, DAAM1, CCDC9B, SULT1C4, IP6K3, ZNF429, GYG2P1, PTBP2, GRM6, KLHL7, ZNF382, CELF4, MGAT4C, SPRYD4, CBX1P3, NREP, RBMY2FP, EFCAB6, P2RX5-TAX1BP3, CFAP97D1, ZNF891
